# negative regulation of cell communication by electrical coupling

Organism: Rattus norvegicus
Source: Gene Ontology annotations
Aspect: biological process
Evidence codes: IDA direct assay

Any process that decreases the frequency, rate or extent of cell communication via electrical coupling. Cell communication via electrical coupling is the process that mediates signaling interactions between one cell and another cell by transfer of current between their adjacent cytoplasms via intercellular protein channels.

Genes annotated directly (1):
- Cabp1 (calcium binding protein 1): involved in, IDA PMID:17960496

Further genes annotated to more specific terms (1):
Gjd3

Identifier: GO:0010651
Parent terms: is a negative regulation of cell communication; is a regulation of cell communication by electrical coupling
Regulates: negatively regulates cell communication by electrical coupling
Child terms with annotated genes: negative regulation of cell communication by electrical coupling involved in cardiac conduction (1)
